Organism: Drosophila melanogaster
Source: FlyBase phenotype annotations (phenotypic class, or the anatomical structure affected)

Genes whose perturbation gives this phenotype (1):
- Egfr (Epidermal growth factor receptor): Egfr<f7> PMID:28306127; Egfr<top-CA> PMID:28306127

Phenotype: spiracular histoblast nest abdominal 4
Histoblast nest of abdominal segment 4. It forms an attachment between the epidermis and the spiracle in the larva (Hartenstein, 1993) and generates the spiracle and perispiracular epidermis of the adult during metamorphosis (Ninov et al., 2007).
Identifier: FBbt:00001830
Parent terms: is a spiracular histoblast nest abdominal; part of larval abdominal segment 4
